PMC3102668-pone.0019774.s021.xls-LR7 Vs LR6-down Regulation-Pig Gene Symbol
Homo sapiens, Enrichr library Rummagene signatures

Study: PMC3102668
Set type: gene sets mined from supplementary tables of open-access papers
Resource: https://rummagene.com/

Labelled down (55):
ACADL, ACADS, ACY1, ATP2A2, ATP5F1A, ATP6V1H, CACNA2D1, CAMK2D, CFL2, CKMT2, COL5A1, COX7C, CPT1B, DAD1, DCN, DDO, DLD, DLST, ECI2, FABP3, GADD45A, GOT2, GPX1, GPX4, HADHA,
HSD17B4, HSP90AB1, HSP90AB3P, HSP90B1, HSP90B2P, HSPA5, IDH3B, LDHB, MAGED1, MEF2C, MYH2, MYH7, MYL11, OGT, PCK2, PDK1, PLA2G7, PLN, PPP1CB, PPP2CA, PPP2R1A, PSMA4, QDPR, RPL14, RPS29,
RPSA, RPSA2, SETDB1, TYK2, YWHAZ
